# chorionic trophoblast cell differentiation

Organism: Homo sapiens
Source: Gene Ontology annotations
Aspect: biological process
Evidence codes: IEA electronic annotation; ISS sequence or structural similarity

The process in which relatively unspecialized cells of the ectoplacental cone acquire specialized structural and/or functional features that characterize chorionic trophoblasts. These cells will migrate towards the spongiotrophoblast layer and give rise to syncytiotrophoblasts of the labyrinthine layer.

Genes annotated directly (2):
- E2F7 (E2F transcription factor 7): involved in, ISS; IEA
- E2F8 (E2F transcription factor 8): involved in, ISS; IEA

Further genes annotated to more specific terms (1):
- ASCL2 (achaete-scute family bHLH transcription factor 2)

Identifier: GO:0060718
Parent terms: is a cell differentiation; part of chorion development
Child terms with annotated genes: chorionic trophoblast cell development (1)
